GO term: primary alcohol metabolic process
Species: Mus musculus
Database: Gene Ontology annotations
Description: The chemical reactions and pathways involving primary alcohols. A primary alcohol is any alcohol in which a hydroxy group, -OH, is attached to a saturated carbon atom which has either three hydrogen atoms attached to it or only one other carbon atom and two hydrogen atoms attached to it.
Identifier: GO:0034308
Synonyms: monohydric alcohol metabolic process; primary alcohol metabolism
Parent terms: is a alcohol metabolic process
Child terms with annotated genes: ethanol metabolic process (21); ethanolamine metabolic process (3); thiamine metabolic process (3); glycolate metabolic process (2); aldosterone metabolic process (5); phytol metabolic process (2); primary alcohol biosynthetic process (8); primary alcohol catabolic process (21); cortisol metabolic process (8); retinol metabolic process (64); doxorubicin metabolic process (8); N-acylethanolamine metabolic process (6)
Aspect: biological process
Evidence codes: IEA electronic annotation

Genes annotated directly (2):
- Aldh1a1 (aldehyde dehydrogenase family 1, subfamily A1): involved in, IEA
- Aldh2 (aldehyde dehydrogenase 2, mitochondrial): involved in, IEA

Further genes annotated to more specific terms (112):
Hsd3b1, Rdh8, Sult2a2, Acss2, Tpk1, Ces1d, Rdh12, Ces1h, Ces2h, Akr1c18, Gdpd3, Napepld, Aldh3b2, Adh1, Cbr4, Sult1b1, Acp3, Ednrb, Bco1, Dhrs7l, Adh6b, Sult2a6, Sult2a3, Rdh1, Ces1g,
Acss1, Thtpa, Pecr, Ces2e, Sdr9c7, Gde1, Chka, Rdh14, Akr1c13, Fabp1, Dhrs7, Dgat1, Rdh10, Akr1c21, Sult2a8, Aldh3a2, Park7, Scnn1b, Akr1b7, Ces1a, Naaa, Aldh3b1, Cyp21a1, Ces1b, Rdh7,
Ces2c, Rdh9, Rdh16f2, Sdr16c5, Akr1b8, Adh7, Cyp1b1, Ces1c, Plb1, Cyp17a1, Akr1b10, Sult1e1, Hsd17b6, Rdh13, Rbp4, Rbp1, Pnpla2, Akr1c19, Adh4, Aldh1a7, Sult2a5, Cyp11b1, Gdpd1, Adh6a, Cyp1a2,
Cyp1a1, Awat2, Ces2g, Akr1a1, Dhrs3, Sult2a1, Hsd11b2, Rpe65, Cyp11a1, Ces1f, Cel, Dgat2, Rdh19, Pnlip, Aldh1a3, Rdh11, Dhrs4, Adh5, Cacna1h, Hao1, Retsat, Rdh16, Akr1b1, Sult2a7, Aldh1b1,
Dhrs2, Abhd4, Cyp11b2, Alpl, Ces1e, Aldh1a2, Ces2a, Sult2a4, Akr1c6, Rdh5, Lrat, Lipe
